GO term: tricarboxylic acid cycle
Species: Homo sapiens
Database: Gene Ontology annotations
Description: A nearly universal metabolic pathway in which the acetyl group of acetyl coenzyme A is effectively oxidized to two CO2 and four pairs of electrons are transferred to coenzymes. The acetyl group combines with oxaloacetate to form citrate, which undergoes successive transformations to isocitrate, 2-oxoglutarate, succinyl-CoA, succinate, fumarate, malate, and oxaloacetate again, thus completing the cycle. In eukaryotes the tricarboxylic acid is confined to the mitochondria. See also glyoxylate cycle.
Identifier: GO:0006099
Synonyms: citric acid cycle; Krebs cycle; oxidative TCA cycle; TCA cycle
Parent terms: is a primary metabolic process; part of aerobic respiration
Child terms with annotated genes: 2-oxoglutarate decarboxylation to succinyl-CoA (3)
Aspect: biological process
Evidence codes: IBA biological aspect of ancestor; IDA direct assay; IEA electronic annotation; IMP mutant phenotype; ISO sequence orthology; ISS sequence or structural similarity; NAS non-traceable author statement; TAS traceable author statement

Genes annotated directly (26):
- SDHD (succinate dehydrogenase complex subunit D): involved in, NAS PMID:30030361; IDA PMID:9533030; IBA; IEA
- NIT2 (nitrilase family member 2): acts upstream of, IDA PMID:22674578
- SUCLG1 (succinate-CoA ligase GDP/ADP-forming subunit alpha): involved in, NAS PMID:32627745; IBA; IEA
- SDHB (succinate dehydrogenase complex iron sulfur subunit B): involved in, TAS PMID:2302193; NAS PMID:30030361; IEA
- ACO2 (aconitase 2): acts upstream of or within, IDA PMID:9630632 | involved in, IEA; IBA
- CS (citrate synthase): involved in, IEA; IBA
- OGDH (oxoglutarate dehydrogenase): involved in, NAS PMID:36854377; IBA; IEA
- NNT (nicotinamide nucleotide transhydrogenase): involved in, TAS PMID:10673423
- DLAT (dihydrolipoamide S-acetyltransferase): involved in, ISS
- SUCLA2 (succinate-CoA ligase ADP-forming subunit beta): involved in, NAS PMID:32627745; IEA; IBA
- SDHA (succinate dehydrogenase complex flavoprotein subunit A): involved in, NAS PMID:30030361; TAS PMID:7550341; TAS; IEA
- OGDHL (oxoglutarate dehydrogenase L): involved in, ISS; IBA
- PDHB (pyruvate dehydrogenase E1 subunit beta): involved in, TAS PMID:2376596
- L2HGDH (L-2-hydroxyglutarate dehydrogenase): involved in, IDA (occurs in mitochondrion) PMID:16005139
- IDH3G (isocitrate dehydrogenase (NAD(+)) 3 non-catalytic subunit gamma): involved in, IDA PMID:14555658; IEA; IBA
- SUCLG2 (succinate-CoA ligase GDP-forming subunit beta): involved in, NAS PMID:32627745; IEA; IBA
- KGD4 (alpha-ketoglutarate dehydrogenase subunit 4): involved in, NAS PMID:36854377; ISO; IEA
- SDHC (succinate dehydrogenase complex subunit C): involved in, NAS PMID:30030361; TAS PMID:9533030; IEA
- IDH3A (isocitrate dehydrogenase (NAD(+)) 3 catalytic subunit alpha): involved in, IDA PMID:14555658; TAS; IEA; IBA
- SDHAF4 (succinate dehydrogenase complex assembly factor 4): involved in, TAS
- DLST (dihydrolipoamide S-succinyltransferase): involved in, IMP PMID:30929736; NAS PMID:36854377; IEA; IBA
- DLD (dihydrolipoamide dehydrogenase): involved in, NAS PMID:36854377; IEA
- CSKMT (citrate synthase lysine methyltransferase): involved in, TAS
- IDH3B (isocitrate dehydrogenase (NAD(+)) 3 non-catalytic subunit beta): involved in, IDA PMID:14555658; IEA; IBA
- MDH2 (malate dehydrogenase 2): involved in, IMP PMID:37647199; TAS; IEA; IBA
- FH (fumarate hydratase): involved in, IEA; IBA

Genes annotated directly: involved in, IBA (5):
IDH2, IDH1, MDH1B, MDH1, SDHAF2

Complexes and other annotated entities (5):
- Mitochondrial 2-oxoglutarate dehydrogenase complex: involved in, NAS PMID:36854377
- Mitochondrial isocitrate dehydrogenase complex (NAD+): involved in, IDA PMID:14555658
- Mitochondrial respiratory chain complex II: involved in, NAS PMID:30030361
- Mitochondrial succinyl-CoA synthetase complex, ATP-specific variant: involved in, NAS PMID:32627745
- Mitochondrial succinyl-CoA synthetase complex, GTP-specific variant: involved in, NAS PMID:32627745
